Gene set: cellular response to salt (GO:1902075)
Species: Drosophila melanogaster
Database: FlyEnrichr library GO Biological Process GeneRIF Predicted zscore
Set type: genes predicted for the term from their co-expression with genes already linked to it

Genes (16):
Cip4, RNaseX25, Lapsyn, dia, Hip14, Syx13, pyr, wnd, noc, Dcp-1, stck, PGRP-LA, GlcT, ac, Spn42Da, Atg1
